Transcription factor: ZNF674 (zinc finger protein 674)
Species: Homo sapiens
Database: ChEA3 tissue library, heart
Content: genes co-expressed with the factor in samples of this tissue

Co-expressed genes (300):
MTO1, ZNF546, ZNF829, NCMAP, RP11-47I22.4, POLK, RP11-9J18.1, KIF6, ZNF788P, ZNF283, FAM221A, SMG1P1, ZNF490, DLEU1, CA5A, OPRD1, KIAA2012, ZNF26, TMEM212, ZNF774, ZNF793, ZNF396, SSTR2, OR7D2, ARL17B,
CFAP107, INO80D, USP8, WDR17, ZNF470, ZNF549, FAM227A, SLC25A16, KLRD1, RP11-153M7.3, CCR4, ALPK1, MCPH1, ASB3, SAG, RGPD8, CTD-2245F17.3, ZNF483, SLC19A4P, ZNF527, NPFFR1, RP11-58E21.1, BCLAF3, AL365202.1, RPSAP36,
XKR9, KCNB1, RP11-226E21.4, TMEM213, SMIM31, KIR3DX1, NUGGC, HNRNPA1P54, MRPS17P1, SMG1P5, ZBTB25, HERC1, GLIPR1L2, PIGB, LRRC57, NMNAT1, MYCBP2, HYCC2, ZNF208, GPATCH2L, MPV17L, CHST12, ZNF44, ZNF595, PCDHB11,
SMG1P3, CRX, MFAP3, HELB, ZNF273, GOLGA8R, ZNF562, PFN1P2, TBC1D8B, RORA, ZBTB8B, TULP4, RP11-169L17.3, CA5B, TCEANC2, RP11-536C10.3, METTL6, TMEM154, AKR1B15, ZNF321P, ADGRD2, CCL22, SLC52A1, ZNF333, ZNF268,
ZNF141, TPH2, STK3, C15orf40, SLC12A6, UNC13B, CDKL5, ZNF554, CTCFL, KRIT1, GPR82, DNAH3, KAT6B, PDE6A, ZNF805, MYO9A, ZPR1, ZNF548, RP11-308D16.2, ZNF17, AL023806.1, REV3L, ZNF552, EFCAB3, RP5-1198O20.5,
ZNF37BP, ZNF37A, YWHAQP5, ANKRD62, SIGLEC8, ZNF430, HIVEP2, CIMIP5, RP11-252A24.2, TTC21B, PRR19, AC008914.1, ZNF790, AP005901.1, DNAI4, CFAP54, TMEM192, DPY19L2P2, KRT18P31, HMGB1P39, GEMIN6, IYD, NPM1P8, FANCC, ATAD2B,
LONP2, ZBTB20, RDH16, RP11-153I24.5, PDE12, RP11-648O15.1, LY9, DFFB, CAPS2, AGO3, BIRC6, SCART1, CD22, PPP5D1P, CECR7, LRRC37A16P, PUS7L, ZNF773, TATDN1P1, FCRL2, MITD1, CYB5R5, CCDC122, RRN3P1, ZBTB35,
ZNF568, GK5, STAG3L5P, CYP4F8, RP4-701O16.5, SIDT1, CHRM5, LINC01347, ESR2, MDM2, KCNG4, WDFY3, RP11-44D5.1, ERCC6L2, CCDC30, AC105339.1, CLN5, AC016712.1, SIGLEC15, IL12RB1, PHC3, IGHVII-23-1, AC073333.1, MCM9, EPC1,
ANKRD36C, ARFGEF1, AC073065.3, SLC16A10, DNAL1, HINFP, HSD17B2, ASH1L, GANC, MOGAT3, IDO2, APOL4, WHAMMP2, AC010287.1, SLC13A4, EML1, FAM151B, BCL2L14, MORC3, ZNF529, AC063976.7, HYAL4, SLC35A3, LMNTD1, HSPE1P10,
CARINH, CEP112, TANGO6, SRGAP1, FBXW10, SRGAP3, GTF2IP11, DGKE, PXMP4, ZNF717, VSIG1, HLA-V, CCDC171, GYG2P1, ALG14, CHST6, KRABD5, HTN3, AL049794.1, ALDH8A1, RP11-346I3.2, PHLPP2, OLA1P2, RP11-44F14.1, ZNF543,
ZBED6, ZRANB1, NCOR1, RP11-568K15.1, SLC47A2, PCDHA4, TMEM105, PHB1P12, CYP2B7P, SPIB, CREB1, DTWD1, ACP7, PRR4, ZBTB8A, AP006285.1, AP006285.2, SLC3A1, DUOX1, ZNF721, UBE2Q2P2, LRRC37B, CTB-134H23.3, CEP350, EDRF1,
SCAND2P, RP11-454F8.2, ZNF585B, EFCAB6, CAMK2G, ZNF101, GDAP2, SLC60A2, CCDC144CP, INVS, CATSPER2, DISC1, ZNF431, ZNF493, TMEM14EP, ATOSA, SMG1, C8orf34, USH2A, DIAPH2, GSTO2, RBM22P2, C4BPB, PBOV1, GTF2IP12
